# Deletion 5q35 syndrome

Organism: Homo sapiens
Source: Orphanet rare diseases and associated genes

Deletion 5q35 refers to the different congenital malformation syndromes resulting from deletions of variable extent of the terminal part of the long arm of chromosome 5 (5q), spanning the region from 5q35.1 to 5q35.3 . The most significant anomaly is a recurring deletion in 5q35.2 comprising the NSD1 gene that causes Sotos syndrome that is characterized by cardinal features including excessive growth during childhood, macrocephaly, distinctive facial gestalt and various degrees of learning difficulty. Subtelomeric deletions of the terminal 3.5 Mb region on 5q35.3 are very rare, characterized by prenatal lymphedema with increased nuchal translucency, pronounced muscular hypotonia in infancy, borderline intelligence, postnatal short stature due to growth hormone deficiency, and a variety of minor anomalies such as mildly bell-shaped chest, minor congenital heart defects and a distinct facial gestalt. Larger deletions including bands 5q35.1, 5q35.2 and 5q35.3 cause a more severe phenotype that associates severe developmental delay with microcephaly, and significant cardiac defects (e.g. atrial septal defect with/without atrioventricular conduction defects, Ebstein anomaly, tetralogy of Fallot) linked to haploinsufficiency of NKX2.5 (5q35.1). Various combinations of signs may result from deletions of variable extent depending on the genes comprised in the deleted segment.

Associated genes (2):
- NKX2-5 (NK2 homeobox 5): role in the phenotype, PMID:17910075
- NSD1 (nuclear receptor binding SET domain protein 1): role in the phenotype, PMID:17910075

Identifier: ORPHA:1627
Parent terms: is a Partial deletion of the long arm of chromosome 5 syndrome
